Gene list: regulation of hemoglobin biosynthetic process (GO:0046984)
Species: Danio rerio
Database: FishEnrichr library GO Biological Process GeneRIF Predicted zscore
Set type: genes predicted for the term from their co-expression with genes already linked to it

Genes (64):
- ackr3b (atypical chemokine receptor 3b)
- ajuba (ajuba LIM protein)
- ak2 (adenylate kinase 2)
- akt2 (AKT serine/threonine kinase 2)
- amotl2a (angiomotin like 2a)
- anxa3a (annexin A3a)
- aqp3a (aquaporin 3a)
- blvrb (biliverdin reductase B)
- cav1 (caveolin 1)
- cct2 (chaperonin containing TCP1, subunit 2 (beta))
- cd2ap (CD2 associated protein)
- cfl1l (cofilin 1 (non-muscle), like)
- col18a1a (collagen type XVIII alpha 1 chain a)
- col1a1b (collagen, type I, alpha 1b)
- col2a1b (collagen, type II, alpha 1b)
- col4a5 (collagen type IV alpha 5 chain)
- col4a6 (collagen, type IV, alpha 6)
- creb3l2 (cAMP responsive element binding protein 3 like 2)
- dlc (deltaC)
- dlx3b (distal-less homeobox 3b)
- dtnba (dystrobrevin, beta a)
- dusp6 (dual specificity phosphatase 6)
- ehd1b (EH domain containing 1b)
- eif2a (eukaryotic translation initiation factor 2A)
- eif3ha (eukaryotic translation initiation factor 3, subunit H, a)
- ephb4b (eph receptor B4b)
- fam53b (family with sequence similarity 53 member B)
- fzd2 (frizzled class receptor 2)
- grhl1 (grainyhead like transcription factor 1)
- iars1 (isoleucyl-tRNA synthetase 1)
- ifi30a (IFI30 lysosomal thiol reductase a)
- inppl1a (inositol polyphosphate phosphatase like 1a)
- itgb1a (integrin subunit beta 1a)
- jak2a (Janus kinase 2a)
- jupa (junction plakoglobin a)
- krt8 (keratin 8)
- lum (lumican)
- mylpfa (myosin light chain, phosphorylatable, fast skeletal muscle a)
- myo1cb (myosin Ic, paralog b)
- naca (nascent polypeptide associated complex subunit alpha)
- net1 (neuroepithelial cell transforming 1)
- nme2b.1 (NME/NM23 nucleoside diphosphate kinase 2b, tandem duplicate 1)
- pak2a (p21 protein (Cdc42/Rac)-activated kinase 2a)
- pax8 (paired box 8)
- plod1a (procollagen-lysine, 2-oxoglutarate 5-dioxygenase 1a)
- rab11a (RAB11a, member RAS oncogene family)
- rock2a (rho-associated, coiled-coil containing protein kinase 2a)
- rpl22 (ribosomal protein L22)
- rpl22l1 (ribosomal protein L22-like 1)
- rpl3 (ribosomal protein L3)
- rps19 (ribosomal protein S19)
- sec24d (SEC24 homolog D, COPII coat complex component)
- slc11a2 (solute carrier family 11 member 2)
- smyhc1 (slow myosin heavy chain 1)
- tmod4 (tropomodulin 4 (muscle))
- tp53bp2a (tumor protein p53 binding protein, 2a)
- tp63 (tumor protein p63)
- tpm3 (tropomyosin 3)
- vclb (vinculin b)
- vdac2 (voltage-dependent anion channel 2)
- vgll4b (vestigial-like family member 4b)
- wls (Wnt ligand secretion mediator)
- yap1 (Yes1 associated transcriptional regulator)
- ybx1 (Y box binding protein 1)
